Organism: Bos taurus
Source: Gene Ontology annotations
Aspect: biological process
Evidence codes: IBA biological aspect of ancestor; IEA electronic annotation; ISS sequence or structural similarity

Genes annotated directly (8):
- RPL18 (ribosomal protein L18): involved in, ISS; IBA
- RPL24 (ribosomal protein L24): involved in, ISS; IBA
- RPL38 (ribosomal protein L38): involved in, IBA; IEA
- RPL6 (ribosomal protein L6): involved in, ISS; IBA
- RPS21 (ribosomal protein S21): involved in, ISS; IBA; IEA
- RPS28 (ribosomal protein S28): involved in, ISS; IEA
- RPS29 (ribosomal protein S29): involved in, ISS; IBA; IEA
- SARS1 (seryl-tRNA synthetase 1): involved in, ISS; IBA; IEA

Genes annotated directly: involved in, IBA (47):
- A0A3Q1LQ19
- A0A3Q1LST0
- A0A3Q1LUD4
- A0A3Q1LZ14
- A0A3Q1M547
- A0A3Q1M695
- A0A3Q1MBQ4
- DRG1 (developmentally regulated GTP binding protein 1)
- DRG2 (developmentally regulated GTP binding protein 2)
- E1BHM9
- F1MFF4
- F1MG09
- F1MHJ6
- F1MJ14
- F1MM67
- F1MQJ8
- F1MUM6
- F1N0W3
- G3MX45
- G3MXR3
- G3N0T8
- G3N288
- G3N2H8
- G3N2R1
- LOC101903301 (large ribosomal subunit protein eL15)
- LOC101906221 (large ribosomal subunit protein eL42-like)
- LOC781576 (large ribosomal subunit protein eL33-like)
- RPL15 (ribosomal protein L15)
- RPL17 (ribosomal protein L17)
- RPL18A (ribosomal protein L18a)
- RPL22L1 (ribosomal protein L22 like 1)
- RPL26 (ribosomal protein L26)
- RPL26L1 (ribosomal protein L26 like 1)
- RPL29 (ribosomal protein L29)
- RPL31 (ribosomal protein L31)
- RPL35A (ribosomal protein L35a)
- RPL36 (ribosomal protein L36)
- RPL36A (ribosomal protein L36a)
- RPL39 (ribosomal protein L39)
- RPL8 (ribosomal protein L8)
- RPL9 (ribosomal protein L9)
- RPLP0 (ribosomal protein lateral stalk subunit P0)
- RPLP1 (ribosomal protein lateral stalk subunit P1)
- RPS24 (ribosomal protein S24)
- RPS8 (ribosomal protein S8)
- RPSA (ribosomal protein SA)
- ZC3H15 (zinc finger CCCH-type containing 15)

Genes annotated directly: involved in, IEA (14):
FTSJ1, GTPBP1, RPL10A, RPL13A, RPL19, RPL23, RPL27, RPL30, RPL32, RPL34, RPL37, RPL7, RPL7A, UBA52

Genes annotated directly: involved in, ISS (4):
RPL10 RPS23 RPS26 RPS6

Further genes annotated to more specific terms (60):
TRIP4, PELO, EIF3J, F1MH76, EIF3M, EIF2S2, ASCC2, EIF3G, TRNT1, UFL1, LTN1, SAYSD1, EIF4A1, ANKZF1, MTRFR, USP10, UFSP2, EIF2B4, PTRH1, SKIC3, EIF3D, NEMF, EIF2B1, SKIC8, EIF3F,
RACK1, CDK5RAP3, RNF25, DDRGK1, MIF4GD, KLHDC10, RNF14, RPLP2, EIF3A, EIF2D, HBS1L, EIF2B3, ZNF598, EIF3E, RBM4, EIF5, EIF3K, MCTS1, DENR, LOC515358, EIF3B, MRPL58, EIF2S3, MTIF2, EIF3I,
EIF3H, ETF1, EIF3L, EIF3CL, EIF2B5, TCF25, EIF2B2, ASCC3, DHX29, ELAC1

GO term: cytoplasmic translation
The chemical reactions and pathways resulting in the formation of a protein in the cytoplasm. This is a ribosome-mediated process in which the information in messenger RNA (mRNA) is used to specify the sequence of amino acids in the protein.
Identifier: GO:0002181
Parent terms: is a translation
Child terms with annotated genes: cytoplasmic translational elongation (29); cytoplasmic translational initiation (30); cytoplasmic translational termination (1)
